Organism: Homo sapiens
Source: Probes & Drugs

Targets (6):
- ALDH1A1 (aldehyde dehydrogenase 1 family member A1): biochemical pActivity 4.85
- ALOX15 (arachidonate 15-lipoxygenase): biochemical pActivity 6.1
- CYP3A4 (cytochrome P450 family 3 subfamily A member 4): biochemical pActivity 4.8
- MAPK1 (mitogen-activated protein kinase 1): biochemical pActivity 4.4
- RORC (RAR related orphan receptor C): biochemical pActivity 4.65
- TP53 (tumor protein p53): biochemical pActivity 4.5

Compound: N,N-Dimethyl-p-phenylenediamine
